Major Affective Disorder
Homo sapiens, Enrichr library GeDiPNet 2023

Set type: genes associated with a disease
Resource: http://gedipnet.bicnirrh.res.in/

Genes (43):
- RREB1 (ras responsive element binding protein 1)
- DDC (dopa decarboxylase)
- HMGXB4 (HMG-box containing 4)
- HIRA (histone cell cycle regulator)
- RPS6KA3 (ribosomal protein S6 kinase A3)
- USP8 (ubiquitin specific peptidase 8)
- PHETA1 (PH domain containing endocytic trafficking adaptor 1)
- KCNQ2 (potassium voltage-gated channel subfamily Q member 2)
- FZD4 (frizzled class receptor 4)
- ITGA9 (integrin subunit alpha 9)
- FA2H (fatty acid 2-hydroxylase)
- MAGI1 (membrane associated guanylate kinase, WW and PDZ domain containing 1)
- POLG (DNA polymerase gamma, catalytic subunit)
- UFD1 (ubiquitin recognition factor in ER associated degradation 1)
- PTPA (protein phosphatase 2 phosphatase activator)
- CHRNA7 (cholinergic receptor nicotinic alpha 7 subunit)
- CUX2 (cut like homeobox 2)
- DAO (D-amino acid oxidase)
- GP1BB (glycoprotein Ib platelet subunit beta)
- MAGI2 (membrane associated guanylate kinase, WW and PDZ domain containing 2)
- CDH17 (cadherin 17)
- ATP2A2 (ATPase sarcoplasmic/endoplasmic reticulum Ca2+ transporting 2)
- SLC25A4 (solute carrier family 25 member 4)
- CLCN4 (Cl-/H+ antiporter 4)
- IMPACT (impact RWD domain protein)
- DNMT3A (DNA methyltransferase 3 alpha)
- MLC1 (modulator of VRAC current 1)
- SEC24C (SEC24 homolog C, COPII component)
- POLG2 (DNA polymerase gamma 2, accessory subunit)
- PRKCZ (protein kinase C zeta)
- JMJD1C (jumonji domain containing 1C)
- MECP2 (methyl-CpG binding protein 2)
- FLI1 (Fli-1 proto-oncogene, ETS transcription factor)
- ARVCF (ARVCF delta catenin family member)
- TOM1 (target of myb1 membrane trafficking protein)
- CDH23 (cadherin related 23)
- XBP1 (X-box binding protein 1)
- TBX1 (T-box transcription factor 1)
- COMT (catechol-O-methyltransferase)
- TWNK (twinkle mtDNA helicase)
- RRM2B (ribonucleotide reductase regulatory TP53 inducible subunit M2B)
- GPRC5D (G protein-coupled receptor class C group 5 member D)
- SMPD1 (sphingomyelin phosphodiesterase 1)
